# NKX3-1 (NK3 homeobox 1)

Organism: Homo sapiens
Source: ChEA3 tissue library, other lower GI
Content: genes co-expressed with the factor in samples of this tissue

Co-expressed genes (300):
FERP1 LRRIQ4 AC110615.1 USP44 MTND4P26 ZNF354A RP11-255H23.5 AC069282.6 RP11-110I1.5 OSTCP1 RP11-603J24.9 RP11-585F1.6 SNRPGP15 RP4-635E18.9 CTD-2561J22.2 SPATA9 NOXRED1 RP11-242D8.2 RP4-657E11.10 CTB-16J4.1 TAF13 IMPG1 ZSCAN4 RP11-258C19.4 AC008746.5
C5orf24 ARL13A RP11-397J20.1 UBE2K OCLM MT-ATP8 RP11-326C3.16 LRRC39 RP11-598P20.3 RP11-517P14.7 CTD-3105H18.4 MTATP6P26 RP3-418A9.3 C2orf66 VN1R83P RP3-468K18.6 BMS1P16 PAIP1P1 PATE2 RP13-210D15.8 SMIM17 FCF1P2 DCD VN1R81P MEIOB
RAB39B AC079753.4 EID2 RP11-458F8.1 RP1-7G5.5 CTD-2062F14.2 ZNF670 ELOCP19 FGF8 RP11-410L14.1 C1QL3 AC087350.1 MTND4P23 RP11-724O16.1 PURG RDH14 RPL31P52 SNRPGP14 RP11-562I5.2 RP11-390G14.1 OR10AE1P UTP3 RIMOC1 DUS4L TGDS
TRIM60P18 RFXAP RP11-365F18.6 DUX4 AC011290.5 MTND4LP13 CTA-246H3.11 SETP20 ANKRD49 VPS26A MSTN PRRG1 PPP6C AP000295.9 TMEM263 SLC25A36P1 CALM2P2 MATN3 SNRNP48 KPNA3 RP11-574M7.1 PSMD12 RP11-478C6.6 RPL36AP43 AL592183.1
RUMY4 POLR2KP1 RP11-814E24.3 TRIM64B RANP4 NXT2 MTND6P21 FRG1BP DPY19L2P4 VN1R42P MTND4LP14 RP11-728K20.1 ARL5AP3 CTD-2623N2.3 COMMD8 BORA CBX3P9 MTND5P19 AC073415.2 MTND5P28 RAB5A RP11-562I5.1 KLHDC1 SRR AC005776.1
SPMIP4 SEPTIN14P4 MAGOH2P RP11-1365D11.1 FOXD4L5 PPP1R3D CATSPERE FAM169BP SLC10A5 UBXN4 PGRMC2 SUMO2P19 ZFP69 AL138706.1 RP11-611L7.2 RP11-278C7.1 VAMP4 ZFP69B CWC22 ARV1 GOLGA8CP RP11-454L9.2 LYARP1 RP11-480N24.4 RP11-349G13.3
RP4-800G7.3 PGBD1 KARS1P3 PCNP RP11-463D19.2 HNRNPA3P12 RP11-295H24.3 CTD-2124B8.2 RP11-350E12.4 DUTP6 TFB2M ZBTB6 SYCP2 ZNF763 RP11-38C17.1 MTND5P1 PAX6 RP11-30L15.4 NFE2L3P1 DTWD2 NMD3P1 TMEM167B ZNF726 RP11-963H4.2 GINM1
TCFL5 SYCP2L SCOCP1 MOSPD1 UBE2E1 TCEA1 PRPS1P2 RYBP ZNF449 GLRB SCML2P2 AC018892.3 SIKE1 PDC ZNF816-ZNF321P CTC-436P18.5 CTAGE7P RRH CYCSP34 CH17-260O16.1 PP2D1 AC005336.4 AC074117.13 SGPP1 RSL24D1P11
RP11-485M7.1 MSH4 RP11-673E1.3 TRA2A GTF2A1 TSSK4 BCAS2 ATP5PBP5 RP11-804F13.2 MBLAC2 HORMAD1 RAD17 AC026369.1 TRMT1L UBE2D3P3 CBX3P2 RINT1 SOCS5P4 RP11-378J18.10 FASTKD3 TTC32 C2orf69 OOSP1P2 C5orf22 ATP6V1G1P7
BRMS1L ACTR2 SLC68A2P DNAJC25-GNG10 PCDHB4 FGF12 ZNF404 RAD23B TMX3 AC093899.3 RP11-686D22.3 UBLCP1 UBE2D1 RP11-266L9.3 EIF1AX CRIPT AL109927.1 TICAM2 PCDHB3 RP11-241F15.10 ZNF878 ERLEC1P1 UBE2V2P3 GID4 CASP12
EEF1E1P1 PHEX AC004383.3 SRSF11 RP1-206D15.5 OPN1SW EIF4EP1 SPPL2A MINAR1 HTR1F LRIT3 SLC22A16 ZNF833P C21orf140 CRISP1 TIGAR COX6CP1 LARP7P2 UPF3AP2 C1GALT1C1 SEC63 BBS10 UBE2FP3 ELOVL4 FAM81A
RUNDC3B RP11-155G14.5 RP1-39G22.4 YWHAZP4 CTD-2542C24.14 AC008914.1 CDC42 ZNF781 RP11-536L3.4 RRM2B NAT1 CNEP1R1 RP11-167N4.4 TXLNG NAP1L5 AC015922.7 RP11-114F3.5 DCAF12L2 AC008694.2 PCDHA3 ZNF569 DUXAP1 MTND5P25 RP11-708L7.9 CEP20
